Kyphoscoliosis-lateral tongue atrophy-hereditary spastic paraplegia syndrome
Homo sapiens, Orphanet rare diseases and associated genes

A rare complex hereditary spastic paraplegia characterized by neonatal to infantile onset of progressive spasticity in the lower limbs, hyperreflexia, tip-toe walking, pes equinus, and delayed motor developmental milestones. Kyphoscoliosis becomes evident in older patients, and most patients show atrophy of the lateral aspects of the tongue. Additional signs may include intellectual disability, language impairment, and moderate upper limb involvement.

Identifier: ORPHA:496689
Parent terms: is a Autosomal recessive complex spastic paraplegia

Associated genes (1):
- KY (kyphoscoliosis peptidase): disease-causing germline mutation(s), PMID:28488683
